GO0015014 heparan sulfate proteoglycan biosynthetic process polysaccharide chain biosynthetic process
Homo sapiens, miEAA, miRWalk GO mature

microRNAs (10):
hsa-let-7b-5p, hsa-miR-26b-5p, hsa-miR-320a-3p, hsa-miR-335-5p, hsa-miR-126-5p, hsa-miR-124-3p, hsa-miR-16-5p, hsa-miR-34a-5p, hsa-miR-1-3p, hsa-miR-375-3p
